Organism: Homo sapiens
Source: Enrichr library Rare Diseases GeneRIF Gene Lists
Set type: genes associated with a disease
Resource: https://www.ncbi.nlm.nih.gov/gene/about-generif

Genes (9):
- NKX2-5 (NK2 homeobox 5)
- ICAM1 (intercellular adhesion molecule 1)
- ZFPM2 (zinc finger protein, FOG family member 2)
- NFATC1 (nuclear factor of activated T cells 1)
- FBN1 (fibrillin 1)
- MT-ND1 (mitochondrially encoded NADH dehydrogenase 1)
- HEY2 (hes related family bHLH transcription factor with YRPW motif 2)
- VCAM1 (vascular cell adhesion molecule 1)
- IRX1 (iroquois homeobox 1)

Gene list: Tricuspid atresia
